negative regulation of protein phosphorylation (GO:0001933)
Danio rerio, FishEnrichr library GO Biological Process GeneRIF Predicted zscore

Set type: genes predicted for the term from their co-expression with genes already linked to it

Genes (70):
- agt (angiotensinogen)
- aldh1l1 (aldehyde dehydrogenase 1 family, member L1)
- apela (apelin receptor early endogenous ligand)
- asb11 (ankyrin repeat and SOCS box containing 11)
- atp1a1a.1 (ATPase Na+/K+ transporting subunit alpha 1a, tandem duplicate 1)
- atp2b1a (ATPase plasma membrane Ca2+ transporting 1a)
- bptf (bromodomain PHD finger transcription factor)
- brd2a (bromodomain containing 2a)
- cat (catalase)
- ccnd1 (cyclin D1)
- ccne1 (cyclin E1)
- cdt1 (chromatin licensing and DNA replication factor 1)
- cntn1b (contactin 1b)
- cry4 (cryptochrome circadian regulator 4)
- cxadr (CXADR cell adhesion molecule)
- cxcr4a (C-X-C motif chemokine receptor 4a)
- cyp26a1 (cytochrome P450 family 26 subfamily A member 1)
- ddx39ab (DExD-box helicase 39Ab)
- dio1 (iodothyronine deiodinase 1)
- dio2 (iodothyronine deiodinase 2)
- dkc1 (dyskerin pseudouridine synthase 1)
- dvl2 (dishevelled segment polarity protein 2)
- elavl1a (ELAV like RNA binding protein 1a)
- elovl2 (ELOVL fatty acid elongase 2)
- epha4b (eph receptor A4b)
- etv4 (ETS variant transcription factor 4)
- f10 (coagulation factor X)
- foxh1 (forkhead box H1)
- galnt3 (UDP-N-acetyl-alpha-D-galactosamine:polypeptide N-acetylgalactosaminyltransferase 3 (GalNAc-T3))
- gdf3 (growth differentiation factor 3)
- gna11a (G protein subunit alpha 11a)
- her7 (hairy and enhancer of split related-7)
- il6st (interleukin 6 cytokine family signal transduce)
- ippk (inositol-pentakisphosphate 2-kinase)
- kif5ba (kinesin family member 5B, a)
- leg1.1 (liver-enriched gene 1, tandem duplicate 1)
- leg1.2 (liver-enriched gene 1, tandem duplicate 2)
- macf1a (microtubule actin crosslinking factor 1a)
- met (MET proto-oncogene, receptor tyrosine kinase)
- mych (myelocytomatosis oncogene homolog)
- nipblb (NIPBL cohesin loading factor b)
- orai1b (ORAI calcium release-activated calcium modulator 1b)
- pi4kaa (phosphatidylinositol 4-kinase, catalytic, alpha a)
- pip5k1aa (phosphatidylinositol-4-phosphate 5-kinase, type I, alpha, a)
- plrg1 (pleiotropic regulator 1)
- plxnb2a.1 (plexin b2a, tandem duplicate 1)
- pou5f3 (POU domain, class 5, transcription factor 3)
- ppargc1a (peroxisome proliferator-activated receptor gamma, coactivator 1 alpha)
- rac1a (Rac family small GTPase 1a)
- ret (ret proto-oncogene receptor tyrosine kinase)
- sdc2 (syndecan 2)
- shbg (sex hormone-binding globulin)
- slc16a1b (solute carrier family 16 member 1b)
- slc16a7 (solute carrier family 16 member 7)
- slco1d1 (solute carrier organic anion transporter family, member 1D1)
- sox19a (SRY-box transcription factor 19a)
- sox3 (SRY-box transcription factor 3)
- sptan1 (spectrin alpha, non-erythrocytic 1)
- stm (starmaker)
- tbx16 (T-box transcription factor 16)
- tcf3a (transcription factor 3a)
- tfa (transferrin-a)
- tfr2 (transferrin receptor 2)
- tjp2b (tight junction protein 2b (zona occludens 2))
- vgll4l (vestigial like 4 like)
- vox (ventral homeobox)
- vrtn (vertebrae development associated)
- wt1a (WT1 transcription factor a)
- zbtb4 (zinc finger and BTB domain containing 4)
- znf574 (zinc finger protein 574)
